Organism: Homo sapiens
Source: ChEA3 tissue library, osteoblast
Content: genes co-expressed with the factor in samples of this tissue

Co-expressed genes (300):
RC3H2, TRAF6, DICER1, TNKS2, ATXN1L, ZNF17, RNF19A, ZNF304, MFAP3, MIER3, FBXW11, PUM1, SCAF11, ARMCX5, ZNF398, ZKSCAN2, VCL, SETD2, FSTL1, MCU, ZNF134, AMER1, RABGAP1, USP42, DPP8,
FHIP2A, SGPL1, HMG20A, MRPS31P5, NF1, SMC5, ANKRD50, CTNNA1, TGFBR1, SMURF1, QKI, PPP1R15B, KMT5B, ZNF112, TRIM37, YTHDC2, CTTNBP2NL, FNBP1, NSD1, DAAM1, ZBTB10, LPGAT1, SEPTIN2, OTUD4, GSK3B,
ZNF614, ABHD13, ZBTB6, ZNF34, SNRK, FBXO3, PDIK1L, FZD7, ZNF24, ZFAND4, TRAF5, ZBTB33, EDIL3, WRN, USP38, SOS2, TRAPPC11, ZNF548, XPNPEP1, MAN1A2, DGKD, ZNF597, LPP, RNF217, KIF1B,
ZNF81, ZNF551, ZBTB34, PARVA, SUN1, PLEKHA8, MAP3K1, AFAP1, NCKAP1, ZNF615, HECTD2, RBAK, ZSCAN21, ZNF852, ATAD2B, HIPK1, TASOR2, RAF1, CTNND1, TSTD2, TNFAIP1, RBFOX2, MARCHF1, ZMYND11, RAB3GAP1,
DUSP16, CSPP1, EBLN2, PHF8, SLC37A3, NEK3, CCNT2, PARG, SEPTIN11, AZIN1, ZNF671, ZNF12, RAB30, ELMO2, ATAD1, ARMC8, UBR1, SLC1A4, SLC7A6, ANKRD13C, ARHGEF12, VCAN, MORC3, ZNF776, FARP2,
PAFAH1B1, LATS1, TET3, GAPVD1, ZKSCAN8, DACT1, ZBTB18, RNF41, USP47, FEM1B, ZRANB1, ZNF879, RIC1, XPO4, LRSAM1, LUZP1, RBM12, ZNF649, TRAPPC10, SHOC2, IREB2, SETDB1, SLC9A6, TEAD1, NUFIP2,
ZNF507, WDR82, C5orf24, ETAA1, COG3, SGMS2, ZNF45, KRAS, PHLDB2, PTAR1, KLHL9, MTDH, MIA3, NIPBL, FLNA, SLC38A2, AKT3, HIVEP1, ZNF624, EIF4ENIF1, SPEN, SSH1, PDLIM5, RNF139, AJUBA,
SGMS1, CAPN7, MAPK1, MED13, FHL1, PRKACB, AMMECR1L, SMARCAD1, CAMSAP2, ATF6, RNF216, ZNF354C, KDM5B, RDX, RALGAPA1, CILK1, PRMT9, RIPK1, NEU3, ZNF322, CUL5, MED23, ARHGAP42, ATXN1, B3GALNT2,
SPTAN1, CCN2, RALGAPB, EXD2, BPTF, AFF4, C1orf198, ZDHHC17, ARHGAP35, NCOA1, THOC2, COL5A2, PAXBP1, MAN2A1, AP1G1, INPP4A, MYNN, ZNF594, NCOA7, SCAF8, VPS36, HYCC2, BTAF1, GARRE1, RP11-113D6.10,
UBE4A, FERMT2, PPP1R12A, DUSP8, ROCK2, PHF20L1, GPBP1L1, DPY19L3, TMEM168, EXOC8, STAM2, PRKAA1, ASB7, RNF180, RIMKLB, MON2, LMTK2, PRR14L, ZNF655, LMBR1, DENND11, DENND6A, VEZF1, PHACTR2, ABHD17B,
DESI2, TES, IDE, KLHL42, FKTN, ZNF800, COG5, STK38L, MTMR9, WDR11, ZXDB, DDI2, ZSCAN32, DNAH10OS, MAP7D3, CRTC3, MARCHF7, SEC14L1, FAN1, ICE1, MARCHF6, TMCC1, ZNF235, RHOBTB1, REV1,
PDPK1, ARID2, DOP1A, KIAA0232, RANBP6, OR2C3, PDZD8, ZNF512B, FAM107B, ATP11C, CALHM5, CTD-2010I16.1, RANBP17, TET2, SACS, SMAD4, MTHFD1L, LATS2, NR2C1, ATG16L1, SIKE1, CRY1, PRKD3, GTF3C4, DAG1

Transcription factor: ZBTB5 (zinc finger and BTB domain containing 5)
